ubiquitin-like protein conjugating enzyme activity
Macaca mulatta, Gene Ontology annotations

Isoenergetic transfer of a ubiquitin-like protein (ULP) from one protein to another molecule, usually another protein, via the reaction X-SCP + Y = Y-SCP + X, where both the X-SCP and Y-SCP linkages are thioester bonds between the C-terminal amino acid of SCP and a sulfhydryl side group of a cysteine residue.

Identifier: GO:0061650
Synonyms: small conjugating protein conjugating enzyme activity
Parent terms: is a ubiquitin-like protein transferase activity
Child terms with annotated genes: ubiquitin conjugating enzyme activity (39); Atg12 conjugating enzyme activity (1); NEDD8 conjugating enzyme activity (2); SUMO conjugating enzyme activity (1); UFM1 conjugating enzyme activity (1); Atg8-family conjugating enzyme activity (1)
Aspect: molecular function
Evidence codes: IEA electronic annotation

Genes annotated directly: enables, IEA (5):
- F6S052
- UBE2L6 (ubiquitin conjugating enzyme E2 L6)
- UBE2L5 (ubiquitin conjugating enzyme E2 L5)
- UBE2L3 (ubiquitin conjugating enzyme E2 L3)
- A0A1D5QFY2

Further genes annotated to more specific terms (39):
A0A5F8A332, AKTIP, ATG10, ATG3, BIRC6, CDC34, F7EBI3, TAF1, UBE2A, UBE2B, UBE2C, UBE2D1, UBE2D2, UBE2D3, UBE2D4, UBE2E1, UBE2E2, UBE2E3, UBE2F, UBE2G1, UBE2G2, UBE2H, UBE2I, UBE2J1, UBE2J2,
UBE2K, UBE2M, UBE2N, UBE2O, UBE2Q1, UBE2Q2, UBE2QL1, UBE2R2, UBE2S, UBE2T, UBE2U, UBE2W, UBE2Z, UFC1
